ZNF510 (zinc finger protein 510)
Homo sapiens, ChEA3 tissue library, lymphatic

Content: genes co-expressed with the factor in samples of this tissue

Co-expressed genes (300):
RNF169, MGA, SECISBP2L, DOP1A, ZNF441, SCAF8, SP3, ZNF623, RANBP2, ARFGEF1, DDX6, SCAF11, DMXL1, USP34, ZNF780B, ZNF776, BOD1L1, ICE1, ICE2, ZNF12, TRIP11, CTD-2245F17.3, CHD6, CEP350, ESCO1,
ATP11B, SETX, KDM5A, ZNF644, ZNF354C, ZNF678, DCAF16, ZNF782, MED1, VPS13C, UBXN7, ZNF329, ELK4, ZNF507, XPO4, DCAF17, SLF2, SPG11, STAG1, ZNF780A, APPL1, BRWD1, ZNF417, ZNF616, CNTRL,
ZNF268, ZBTB37, ZSCAN12, PRP4K, MYCBP2, BPTF, VCPIP1, MED23, RBM27, INVS, ZNF260, DENND4A, MED13, FRYL, CHD8, NSD1, ERBIN, RICTOR, ALMS1, EIF4B, FBXW7, ZNF594, ZNF836, KDM3B, PDS5A,
SLC4A7, ZNF737, AHCTF1, DNAJC10, ZNF708, ATRX, ZNF264, TASOR, VPS13B, BIRC6, ZFP91, JMJD1C, TUT4, PIK3C3, ZFP62, ZNF740, NUFIP2, CDK13, PCNX4, CHD2, AP4E1, SMG1, NRDE2, PCM1, ASH1L,
ZNF253, ZNF770, MDN1, TPR, ZNF148, SMCHD1, NIPBL, UBE3A, INTS2, MTR, ZNF621, NIN, AKAP11, ATP2B1, VPS13D, ZNF33A, SUDS3, ZNF141, MORC3, KLHL24, ZNF418, NAA30, RALGAPA1, VIRMA, PHIP,
ZNF528, USP24, LEMD3, CHD9, TCEANC2, KIAA1143, ZC3H11A, ZDHHC2, PHF3, ZNF37A, KIDINS220, RIF1, RFX3, LNPEP, BRD10, TRIP12, ZKSCAN1, CRNKL1, ZNF880, ARL10, ZBTB11, AKAP10, ZNF518B, ATM, CMTR2,
RALGAPB, SMCR8, ZNF484, UBR5, DPP8, STRBP, ANAPC1, PURA, PTAR1, RESF1, SMC5, CHML, ZNF175, ANKRD17, SLC38A1, BAZ1B, MAP3K1, YTHDC2, EPS15, OMA1, MATR3, ATMIN, CEP295, RP11-568G11.4, RGPD8,
MBTD1, UBR1, DDI2, PHLPP2, ZNF480, NEU3, IPO8, ZNF709, ZNF33BP1, TMEM65, ZNF525, MYO5A, SACS, SP1, CEP97, ZNF14, AKAP9, RABEP1, AGO1, PHC3, TNKS2, KANSL1, KRABD5, ZNF627, ITCH,
SNAPC3, PPP4R3B, GTF2A1, FOXJ3, USP25, HECTD1, WAPL, TNKS, SMAD4, STAM2, ZNF546, RP11-632K20.7, ANKIB1, ZNF559-ZNF177, CCNT2, CDK12, IKZF3, BBX, CENPC, PCF11, PLLP, PRKCE, ZNF841, ZNF107, TLK2,
TRRAP, INO80, DDX17, ZNF252P, TCF20, TRAPPC10, TTC3, ADAM17, OTULIN, CARF, ZBTB24, BCLAF1, REST, KMT5B, TUT7, MACF1, TBC1D5, CTB-133G6.1, MARCHF1, ADNP, ZNF658, PARP4, RIMBP3C, NUP153, BNIP3P26,
CLASP2, ZNF24, ZNF28, ARID1B, BRWD3, PSME4, STAG2, MEX3C, ZNF551, CAND1, BTAF1, ZNF506, KRIT1, ZNF184, AC026348.1, XRN1, SON, SNX25, AGGF1, MTX3, ASXL2, RP11-174F8.1, ZNF426, ITSN2, ZBTB34,
ANKHD1, THUMPD1, ZNF431, COL19A1, ZDBF2, DIS3, ZNF236, KLHL8, ANKRD61, MTND5P5, POU2F1, UTRN, ATR, PURB, PHF20L1, SMU1, ZDHHC23, GIGYF2, NBAS, ITPR1, TRANK1, ALG11, RP11-474D14.2, CCNJP2, ZSCAN29
